Organism: Canis lupus familiaris
Source: Gene Ontology annotations
Aspect: biological process
Evidence codes: IEA electronic annotation

Genes annotated directly (3):
- CD9 (CD9 molecule): involved in, IEA
- MYMX (myomixer, myoblast fusion factor): involved in, IEA
- PTGFRN (prostaglandin F2 receptor inhibitor): involved in, IEA

GO term: myoblast fusion involved in skeletal muscle regeneration
A process in which non-proliferating myoblasts, after migrating to the site of injury, fuse into existing damaged fibers or fuse to myotubes to form new fibers, as part of the process of skeletal muscle regeneration. A myoblast is a mononucleate cell type that, by fusion with other myoblasts, gives rise to the myotubes that eventually develop into skeletal muscle fibers.
Identifier: GO:0014905
Parent terms: is a myoblast fusion; part of myotube differentiation involved in skeletal muscle regeneration
